# GO0007585 respiratory gaseous exchange

Organism: Homo sapiens
Source: miEAA, miRWalk GO mature

microRNAs (46):
hsa-let-7e-5p, hsa-miR-1-3p, hsa-miR-122-5p, hsa-miR-124-3p, hsa-miR-128-3p, hsa-miR-130a-3p, hsa-miR-130b-3p, hsa-miR-132-3p, hsa-miR-135b-5p, hsa-miR-142-3p, hsa-miR-148b-3p, hsa-miR-149-5p, hsa-miR-155-5p, hsa-miR-16-5p, hsa-miR-181a-5p, hsa-miR-183-5p, hsa-miR-186-5p, hsa-miR-193b-3p, hsa-miR-195-5p, hsa-miR-199a-3p, hsa-miR-199a-5p, hsa-miR-19a-3p, hsa-miR-200c-3p, hsa-miR-203a-3p, hsa-miR-212-3p,
hsa-miR-221-3p, hsa-miR-224-5p, hsa-miR-26b-5p, hsa-miR-27b-3p, hsa-miR-296-3p, hsa-miR-30a-5p, hsa-miR-320a-3p, hsa-miR-331-3p, hsa-miR-335-5p, hsa-miR-340-3p, hsa-miR-342-5p, hsa-miR-375-3p, hsa-miR-425-3p, hsa-miR-4284, hsa-miR-433-3p, hsa-miR-484, hsa-miR-509-3p, hsa-miR-605-5p, hsa-miR-802, hsa-miR-92a-3p, hsa-miR-98-5p
